Cell type: Follicular dendritic cell, Kidney, Mucinous tubular and spindle cell carcinoma
Species: Homo sapiens
Database: CellMarker 2.0
Cell Ontology: CL:0000442
Papers: Proteomic profiling identifies novel diagnostic biomarkers and molecular subtypes for mucinous tubular and spindle cell carcinoma of the kidney. The Journal of pathology 2022 (PMID 35043389)
Tissue: Kidney
Condition: Mucinous tubular and spindle cell carcinoma

Marker genes (1):
- CR2 (complement C3d receptor 2): reported as CD21; experiment (PMID 35043389)
